Organism: Canis lupus familiaris
Source: Gene Ontology annotations
Aspect: molecular function
Evidence codes: IEA electronic annotation; ISS sequence or structural similarity

Genes annotated directly (2):
- PPP1CA (protein phosphatase 1 catalytic subunit alpha): enables, ISS
- PPP2CA (protein phosphatase 2 catalytic subunit alpha): enables, IEA

GO term: RNA polymerase II CTD heptapeptide repeat S5 phosphatase activity
Catalysis of the reaction: RNA polymerase II large subunit CTD heptapeptide repeat--phospho-L-serine (consensus YSPTSPS)(position 5) + H2O = RNA polymerase II large subunit + phosphate.
Identifier: GO:0180007
Synonyms: RNA polymerase II C-terminal domain S5 phosphatase activity
Parent terms: is a RNA polymerase II CTD heptapeptide repeat phosphatase activity
